Organism: Mus musculus
Source: MSigDB 2026.2.Mm, Mammalian Phenotype Ontology

Members (5):
Pald1, Ednra, Hmox2, Cftr, Adamts7

Gene list: MP_ABNORMAL_VITAL_CAPACITY
anomaly in the amount of air that is exhaled by a maximal expiration following a maximal inspiration
Exact source: MP:0002309
